# PMC4962446-13073 2016 333 MOESM1 ESM.docx-0-CHEK2 CHEK2

Organism: Homo sapiens
Source: Enrichr library Rummagene kinases
Set type: gene sets mined from supplementary tables of open-access papers
Resource: https://rummagene.com/

Genes (29):
CRKL, CUX1, DNMT3A, DDR2, CTNNB1, CYLD, DEPDC5, DIS3, EPHA3, ERBB2, ERCC3, CSF3R, CRLF2, EPHA5, ERBB4, DMD, EPHA7, CSF1R, DICER1, CRTC1, CREBBP, EP300, ERCC2, CIITA, DDB2,
CRTC2, EGFR, ERBB3, EED

Study: PMC4962446
